GO term: intestinal folate absorption
Species: Gallus gallus
Database: Gene Ontology annotations
Description: Uptake of folic into the blood by absorption from the small intestine.
Identifier: GO:0098829
Parent terms: is a intestinal absorption
Aspect: biological process
Evidence codes: IEA electronic annotation

Genes annotated directly (1):
- FOLH1 (folate hydrolase 1): involved in, IEA
